# salpingitis

Organism: Homo sapiens
Source: Harmonizome dataset DISEASES Text-mining Gene-Disease Association Evidence Scores
Set type: disease
Association: gene-disease associations from automated text-mining of biomedical literature
Measurement: association by text-mining

Genes (56):
- C8G (complement C8 gamma chain)
- CD79A (CD79a molecule)
- HSPD1 (heat shock protein family D (Hsp60) member 1)
- RRS1 (regulator of ribosome synthesis 1)
- HDAC11 (histone deacetylase 11)
- HRK (harakiri, BCL2 interacting protein)
- CRP (C-reactive protein)
- BLK (BLK proto-oncogene, Src family tyrosine kinase)
- CLEC3B (C-type lectin domain family 3 member B)
- BAK1 (BCL2 antagonist/killer 1)
- ADGRV1 (adhesion G protein-coupled receptor V1)
- TNF (tumor necrosis factor)
- PLEK2 (pleckstrin 2)
- IFT122 (intraflagellar transport 122)
- TNFRSF11A (TNF receptor superfamily member 11a)
- CLEC2A (C-type lectin domain family 2 member A)
- CTSA (cathepsin A)
- AMH (anti-Mullerian hormone)
- PHF1 (PHD finger protein 1)
- CFD (complement factor D)
- CCNE1 (cyclin E1)
- TNFRSF1A (TNF receptor superfamily member 1A)
- SUMF2 (sulfatase modifying factor 2)
- OR10T2 (olfactory receptor family 10 subfamily T member 2)
- CXCL13 (C-X-C motif chemokine ligand 13)
- ARSH (arylsulfatase family member H)
- SLC5A7 (solute carrier family 5 member 7)
- LARS1 (leucyl-tRNA synthetase 1)
- SCGB1A1 (secretoglobin family 1A member 1)
- STX2 (syntaxin 2)
- ANXA2 (annexin A2)
- STX1A (syntaxin 1A)
- NR0B1 (nuclear receptor subfamily 0 group B member 1)
- CSH1 (chorionic somatomammotropin hormone 1)
- PAPPA (pappalysin 1)
- CSH2 (chorionic somatomammotropin hormone 2)
- SPARC (secreted protein acidic and cysteine rich)
- KIT (KIT proto-oncogene, receptor tyrosine kinase)
- IFNG (interferon gamma)
- IL2 (interleukin 2)
- ACP3 (acid phosphatase 3)
- CD68 (CD68 molecule)
- S100B (S100 calcium binding protein B)
- NELFCD (negative elongation factor complex member C/D)
- TNFRSF1B (TNF receptor superfamily member 1B)
- NPHS1 (NPHS1 adhesion molecule, nephrin)
- GNRH1 (gonadotropin releasing hormone 1)
- HSPA4 (heat shock protein family A (Hsp70) member 4)
- BRCA1 (BRCA1 DNA repair associated)
- PTGS2 (prostaglandin-endoperoxide synthase 2)
- SLC2A1 (solute carrier family 2 member 1)
- APOE (apolipoprotein E)
- TP53 (tumor protein p53)
- APP (amyloid beta precursor protein)
- BAX (BCL2 associated X, apoptosis regulator)
- LYZ (lysozyme)
